Organism: Saccharomyces cerevisiae S288C
Source: Gene Ontology annotations
Aspect: cellular component
Evidence codes: IEA electronic annotation; IMP mutant phenotype

Genes annotated directly (4):
- HPR1 (Hpr1p): part of, IMP PMID:11060033
- MFT1 (Mft1p): part of, IMP PMID:11060033
- THO2 (Tho2p): part of, IMP PMID:11060033
- THP2 (Thp2p): part of, IMP PMID:11060033; IEA

GO term: nucleoplasmic THO complex
The THO complex when it is acting as a nuclear complex that is required for transcription elongation through genes containing tandemly repeated DNA sequences. In S. cerevisiae, it is composed of four subunits: Hpr1, Tho2, Thp2, and Mft1, while the human complex is composed of 7 subunits.
Identifier: GO:0000446
Parent terms: is a THO complex; is a transcription elongation factor complex
